hercynylcysteine sulfoxide lyase activity (ergothioneine-forming)
Candida albicans SC5314, Gene Ontology annotations

Catalysis of the reaction: hercynylcysteine sulfoxide + 2H+ = ergothioneine + pyruvate + ammonium.

Identifier: GO:1990411
Parent terms: is a carbon-sulfur lyase activity
Aspect: molecular function
Evidence codes: IBA biological aspect of ancestor; IEA electronic annotation

Genes annotated directly (1):
- CAALFM_C102970WA (uncharacterized protein): enables, IEA; IBA
